Gene set: gabra1
Organism: Homo sapiens
Source: Harmonizome dataset GeneRIF Biological Term Annotations
Set type: biological term
Association: gene-biological term associations from literature-supported statements describing functions of genes
Measurement: association by literature curation
gamma-aminobutyric acid (GABA) A receptor, alpha 1. This gene encodes a gamma-aminobutyric acid (GABA) receptor. GABA is the major inhibitory neurotransmitter in the mammalian brain where it acts at GABA-A receptors, which are ligand-gated chloride channels. Chloride conductance of these channels can be modulated by agents such as benzodiazepines that bind to the GABA-A receptor. GABA-A receptors are pentameric, consisting of proteins from several subunit classes: alpha, beta, gamma, delta and rho. Mutations in this gene cause juvenile myoclonic epilepsy and childhood absence epilepsy type 4. Multiple transcript variants encoding the same protein have been identified for this gene. [provided by RefSeq, Jul 2008] (NCBI Entrez Gene Database, 2554)

Genes (5):
GABRA1, GABRB3, GABRG2, LAMA2, STXBP1
